# Cerebral dysfunction

Organism: Homo sapiens
Source: DisGeNET, all sources
Class: Disease or Syndrome

Score below 0.1, mostly text-mined (44):
ACHE, DMD, FMR1, NPPB, APOE, APP, ARSD, BDNF, CTNNB1, TOR1A, ELK3, ENO2, FOLR1, MTOR, GPX4, GRN, HMGB1, IGF1, IL6, MAPT, NTRK2, OTC, P2RX7, POR, PTAFR,
PTPN4, S100A1, S100B, SCN1A, SNCA, SST, STC1, ELOVL4, UBE3A, UCP2, RIPK1, PADI4, TREM2, NUFIP2, DHX40, DNAJC5, EBPL, C9orf72, FMR1-IT1

UMLS: C0262405
